Organism: Mus musculus
Source: miEAA, GO Annotations indirect mature

microRNAs (38):
mmu-miR-124-3p, mmu-miR-362-3p, mmu-miR-669h-3p, mmu-miR-377-3p, mmu-miR-466j, mmu-miR-466l-5p, mmu-miR-3473c, mmu-miR-329-3p, mmu-miR-342-3p, mmu-miR-466k, mmu-miR-136-5p, mmu-miR-466i-3p, mmu-miR-181b-5p, mmu-miR-484, mmu-miR-1960, mmu-miR-1a-3p, mmu-miR-466q, mmu-miR-324-3p, mmu-miR-466n-5p, mmu-miR-181d-5p, mmu-miR-466f-3p, mmu-miR-206-3p, mmu-miR-207, mmu-miR-669k-3p, mmu-miR-3102-5p,
mmu-miR-543-3p, mmu-miR-344g-3p, mmu-miR-1934-5p, mmu-miR-181a-5p, mmu-miR-669m-5p, mmu-miR-210-3p, mmu-miR-181c-5p, mmu-miR-466d-5p, mmu-miR-466i-5p, mmu-miR-1199-5p, mmu-miR-466m-5p, mmu-miR-466h-5p, mmu-miR-17-5p

microRNA set: RNA polymerase I core promoter sequence-specific DNA binding (GO:0001164)
